# organic acid metabolic process (GO:0006082)

Organism: Homo sapiens
Source: miEAA, GO Annotations indirect mature

microRNAs (86):
- hsa-miR-6749-5p
- hsa-miR-4524a-3p
- hsa-miR-1200
- hsa-miR-711
- hsa-miR-320a-3p
- hsa-miR-3074-5p
- hsa-miR-4447
- hsa-miR-765
- hsa-miR-4728-5p
- hsa-miR-4472
- hsa-miR-488-3p
- hsa-miR-411-5p
- hsa-miR-6780a-5p
- hsa-miR-6785-5p
- hsa-miR-6779-5p
- hsa-miR-6742-5p
- hsa-miR-548aw
- hsa-miR-3151-5p
- hsa-miR-3689a-3p
- hsa-miR-4781-3p
- hsa-miR-3147
- hsa-let-7b-5p
- hsa-miR-30b-3p
- hsa-miR-6832-5p
- hsa-miR-375-3p
- hsa-miR-6721-5p
- hsa-miR-3689b-3p
- hsa-miR-4716-5p
- hsa-miR-6778-5p
- hsa-miR-6812-5p
- hsa-miR-342-5p
- hsa-miR-185-5p
- hsa-miR-3662
- hsa-miR-6823-5p
- hsa-miR-4524b-3p
- hsa-miR-4711-3p
- hsa-miR-103a-3p
- hsa-miR-134-3p
- hsa-miR-1178-3p
- hsa-miR-4651
- hsa-miR-501-5p
- hsa-miR-6799-5p
- hsa-miR-491-5p
- hsa-miR-197-3p
- hsa-miR-6737-5p
- hsa-miR-1273h-5p
- hsa-miR-4425
- hsa-miR-6883-5p
- hsa-miR-6796-5p
- hsa-miR-6856-5p
- hsa-miR-4751
- hsa-miR-6804-5p
- hsa-miR-4784
- hsa-miR-3124-3p
- hsa-miR-548f-5p
- hsa-miR-548aj-5p
- hsa-miR-19b-3p
- hsa-miR-548g-5p
- hsa-miR-378a-5p
- hsa-miR-7152-5p
- hsa-miR-4644
- hsa-miR-3150b-3p
- hsa-miR-155-5p
- hsa-let-7a-5p
- hsa-miR-1468-3p
- hsa-miR-1233-5p
- hsa-miR-4306
- hsa-miR-19a-3p
- hsa-miR-7154-3p
- hsa-miR-6819-5p
- hsa-miR-7106-5p
- hsa-miR-3689c
- hsa-miR-497-3p
- hsa-miR-6766-5p
- hsa-miR-548x-5p
- hsa-miR-6758-5p
- hsa-miR-608
- hsa-miR-192-3p
- hsa-miR-6747-5p
- hsa-miR-124-3p
- hsa-miR-6756-5p
- hsa-miR-149-3p
- hsa-miR-510-3p
- hsa-miR-500a-5p
- hsa-miR-107
- hsa-miR-4664-5p
